microRNA set: NONMMUG018874
Species: Mus musculus
Database: miEAA, NPInter precursor

microRNAs (2):
- mmu-mir-100
- mmu-mir-455
